response to hydrostatic pressure
Macaca mulatta, Gene Ontology annotations

Any process that results in a change in state or activity of a cell or an organism (in terms of movement, secretion, enzyme production, gene expression, etc.) as a result of a hydrostatic pressure stimulus. Hydrostatic pressure is the force acting on an object in a system where the fluid is at rest (as opposed to moving). The weight of the fluid above the object creates pressure on it.

Identifier: GO:0051599
Synonyms: response to static fluid pressure
Parent terms: is a response to stress; is a response to water
Child terms with annotated genes: cellular response to hydrostatic pressure (3)
Aspect: biological process
Evidence codes: IEA electronic annotation

Genes annotated directly (1):
- ATP2B4 (ATPase plasma membrane Ca2+ transporting 4): involved in, IEA

Further genes annotated to more specific terms (3):
- PIK3CA (phosphatidylinositol-4,5-bisphosphate 3-kinase catalytic subunit alpha)
- PKD2 (polycystin 2, transient receptor potential cation channel)
- PLEC (plectin)
